germ cell development
Caenorhabditis elegans, Gene Ontology annotations

The process whose specific outcome is the progression of an immature germ cell over time, from its formation to the mature structure (gamete). A germ cell is any reproductive cell in a multicellular organism.

Identifier: GO:0007281
Synonyms: germ-cell development
Parent terms: is a developmental process involved in reproduction; is a cellular process involved in reproduction in multicellular organism; is a cell development; part of gamete generation
Child terms with annotated genes: spermatid development (20); germ-line stem cell division (11); oogenesis (126); oocyte development (87)
Aspect: biological process
Evidence codes: IBA biological aspect of ancestor; IEA electronic annotation; IGI genetic interaction; IMP mutant phenotype

Genes annotated directly (42):
- arf-5 (ADP-ribosylation factor): involved in, IMP PMID:14565969
- cdk-9 (putative cyclin-dependent kinase 9): involved in, IMP PMID:23903194
- cir-1 (CBF1-interacting co-repressor CIR N-terminal domain-containing protein): involved in, IMP PMID:20478293
- cye-1 (G1/S-specific cyclin-E): involved in, IMP PMID:10952902
- ddx-19 (RNA helicase): involved in, IGI with mpk-1 PMID:19264959
- ddx-23 (putative ATP-dependent RNA helicase DDX23): involved in, IMP PMID:18729217
- ego-1 (RNA-directed RNA polymerase): involved in, IGI with glp-1 PMID:8647392
- elac-2 (Zinc phosphodiesterase ELAC protein 2 homolog;ribonuclease Z): involved in, IMP PMID:14729485
- eri-1 (3'-5' exonuclease eri-1): involved in, IGI with stau-1 PMID:23195953; IMP PMID:23195953
- gcl-1 (BTB domain-containing protein): involved in, IEA
- glh-1 (ATP-dependent RNA helicase glh-1): involved in, IMP PMID:8943022; IBA; IEA
- glh-2 (ATP-dependent RNA helicase glh-2): involved in, IMP PMID:8943022; IBA; IEA
- glh-3 (ATP-dependent RNA helicase glh-3): involved in, IBA
- gsk-3 (Glycogen synthase kinase-3): involved in, IGI with let-60 PMID:19264959
- hpl-1 (Chromobox protein homolog hpl-1): involved in, IGI with hpl-2 PMID:16905130
- hpl-2 (Chromobox protein homolog hpl-2): involved in, IGI with hpl-1 PMID:16905130; IMP PMID:16905130
- hrde-1 (Argonaute protein hrde-1): involved in, IMP PMID:22810588
- lip-1 (Dual specificity protein phosphatase lip-1): involved in, IMP PMID:16319922
- lmn-1 (Lamin-1): involved in, IMP PMID:11071918
- mes-2 (Histone-lysine N-methyltransferase mes-2): involved in, IMP PMID:1783292
- mog-4 (putative pre-mRNA-splicing factor ATP-dependent RNA helicase mog-4): involved in, IMP PMID:18729217
- mog-5 (putative pre-mRNA-splicing factor ATP-dependent RNA helicase mog-5): involved in, IMP PMID:18729217
- mrg-1 (Mortality factor related protein 1): involved in, IMP PMID:12175490; IMP PMID:17215300
- noca-1 (Non-centrosomal microtubule array protein 1): involved in, IMP PMID:26371552
- nos-2 (Nanos-type domain-containing protein): involved in, IGI with nos-2 PMID:10518502
- nst-1 (Guanine nucleotide-binding protein-like 3 homolog): involved in, IMP PMID:18725931
- pab-1 (Polyadenylate-binding protein): involved in, IMP PMID:24367695
- pan-1 (P-granule-associated novel protein 1): involved in, IMP PMID:22342905
- pen-2 (Gamma-secretase subunit pen-2): involved in, IGI with sel-12 PMID:12110170
- plp-1 (Transcriptional activator plp-1): involved in, IMP PMID:25439098
- pro-1 (Pre-rRNA-processing protein pro-1): involved in, IMP PMID:14973273; IMP PMID:16876152
- puf-6 (Pumilio domain-containing protein 6): involved in, IMP PMID:10518502
- puf-7 (Pumilio domain-containing protein 7): involved in, IGI with fbf-1, fbf-2, puf-6, puf-8 PMID:10518502
- rbbp-5 (Retinoblastoma-binding protein homolog 5): involved in, IMP PMID:21455483
- rde-12 (DEAD-box ATP-dependent RNA helicase rde-12): involved in, IBA
- rha-1 (ATP-dependent RNA helicase A;RNA helicase): involved in, IMP PMID:15817227
- riok-1 (Serine/threonine-protein kinase RIO1): involved in, IMP PMID:24929033
- rtcb-1 (RNA-splicing ligase RtcB homolog): acts upstream of or within positive effect, IMP PMID:25366321
- skp-1 (mammalian SKIP (Ski interacting protein) homolog): involved in, IMP PMID:12084813
- stau-1 (DRBM domain-containing protein): involved in, IGI with eri-1 PMID:23195953; IBA
- uaf-1 (Splicing factor U2AF 65 kDa subunit): involved in, IMP PMID:18729217
- vbh-1 (RNA helicase): involved in, IMP PMID:17868112

Further genes annotated to more specific terms (146):
- acy-4 (adenylate cyclase)
- ani-2 (Anillin-like protein 2)
- aph-1 (Gamma-secretase subunit aph-1)
- arf-1 (ADP-ribosylation factor 1-like 2)
- asfl-1 (putative histone chaperone asf-1-like protein)
- atg-16.2 (Autophagic-related protein 16.2)
- atg-18 (Autophagy-related protein 18)
- atx-2 (Ataxin-2 homolog;Sm domain-containing protein)
- atz-1 (Protein atz-1)
- bec-1 (Beclin homolog)
- C27D6.11 (Protein kinase domain-containing protein)
- C39D10.7 (Chitin-binding type-2 domain-containing protein)
- cbd-1 (Chitin-binding domain protein cbd-1)
- ccf-1 (CCR4-NOT transcription complex subunit 7)
- cdk-1 (Cyclin-dependent kinase 1)
- ceh-18 (Homeobox protein ceh-18;POU domain protein)
- cfap-20 (Cilia- and flagella-associated protein 20)
- chs-1 (Chitin synthase chs-1)
- copb-2 (putative coatomer subunit beta')
- copz-1 (putative coatomer subunit zeta)
- cpg-1 (Chondroitin proteoglycan 1)
- cpg-2 (Chondroitin proteoglycan-2)
- csn-5 (COP9 signalosome complex subunit 5)
- csr-1 (Piwi domain-containing protein)
- cul-2 (Cullin-2)
- cyb-1 (G2/mitotic-specific cyclin-B1)
- cyb-2.1 (G2/mitotic-specific cyclin-B)
- cyb-2.2 (Cyclin N-terminal domain-containing protein)
- cyb-3 (G2/mitotic-specific cyclin-B3)
- cyp-31A2 (CYtochrome P450 family)
- cyp-31A3 (CYtochrome P450 family)
- dhc-3 (Dynein Heavy Chain)
- drh-3 (Helicase ATP-binding domain-containing protein)
- dss-1 (putative 26S proteasome complex subunit dss-1)
- egg-1 (LDL receptor repeat-containing protein egg-1)
- egg-2 (LDL receptor repeat-containing protein egg-2)
- egg-3 (Protein tyrosine phosphatase-like protein egg-3)
- egg-4 (Inactive protein-tyrosine phosphatase egg-4)
- egg-5 (Inactive protein-tyrosine phosphatase egg-5)
- ekl-1 (Tudor domain-containing protein)
- elli-1 (Enlarged germline granules protein 1)
- elpc-1 (Elongator complex protein 1)
- elpc-3 (Elongator complex protein 3)
- elt-1 (GATA-type domain-containing protein;Transcription factor elt-1)
- emb-27 (Cell division cycle protein 16 homolog)
- emb-8 (NADPH--cytochrome P450 reductase)
- fbf-1 (Fem-3 mRNA-binding factor 1)
- gld-3 (Defective in germ line development protein 3)
- glp-1 (glp-1/Notch intracellular domain)
- gna-2 (glucosamine-phosphate N-acetyltransferase)
- gsa-1 (Guanine nucleotide-binding protein G(s) subunit alpha)
- ife-1 (Eukaryotic translation initiation factor 4E-1;eIF-4F 25 kDa subunit)
- ima-3 (Importin subunit alpha-3)
- inx-14 (Innexin-14)
- inx-22 (Innexin)
- itr-1 (Inositol 1,4,5-trisphosphate receptor itr-1)
- kgb-1 (GLH-binding kinase 1)
- lag-1 (Suppressor of hairless protein homolog)
- let-60 (Ras protein let-60)
- let-711 (CCR4-NOT transcription complex subunit let-711)
- let-858 (Pre-mRNA-splicing factor CWC22 homolog)
- mbk-2 (Dual specificity tyrosine-phosphorylation-regulated kinase mbk-2)
- meg-1 (Protein meg-1)
- meg-2 (Protein meg-2)
- meg-3 (uncharacterized protein)
- meg-4 (J domain-containing protein)
- mek-1 (Dual specificity mitogen-activated protein kinase kinase mek-1)
- mep-1 (MOG interacting and ectopic P-granules protein 1)
- mpk-1 (Mitogen-activated protein kinase mpk-1)
- msp-10 (Major sperm protein 10/36/56/76)
- msp-113 (Major sperm protein 19/31/40/45/50/51/53/59/61/65/81/113/142)
- msp-142 (Major sperm protein 19/31/40/45/50/51/53/59/61/65/81/113/142)
- msp-152 (Major sperm protein 152)
- msp-19 (Major sperm protein 19/31/40/45/50/51/53/59/61/65/81/113/142)
- msp-3 (Major sperm protein 3)
- msp-31 (Major sperm protein 19/31/40/45/50/51/53/59/61/65/81/113/142)
- msp-32 (Major sperm protein 32)
- msp-33 (Major sperm protein 33)
- msp-36 (Major sperm protein 10/36/56/76)
- msp-38 (Major sperm protein 38)
- msp-40 (Major sperm protein 19/31/40/45/50/51/53/59/61/65/81/113/142)
- msp-45 (Major sperm protein 19/31/40/45/50/51/53/59/61/65/81/113/142)
- msp-49 (Major sperm protein 49)
- msp-50 (Major sperm protein 19/31/40/45/50/51/53/59/61/65/81/113/142)
- msp-51 (Major sperm protein 19/31/40/45/50/51/53/59/61/65/81/113/142)
- msp-53 (Major sperm protein 19/31/40/45/50/51/53/59/61/65/81/113/142)
- msp-55 (Major sperm protein 55/57)
- msp-56 (Major sperm protein 10/36/56/76)
- msp-57 (Major sperm protein 55/57)
- msp-59 (Major sperm protein 19/31/40/45/50/51/53/59/61/65/81/113/142)
- msp-63 (Major sperm protein 63)
- msp-64 (Major sperm protein 19/31/40/45/50/51/53/59/61/65/81/113/142)
- msp-65 (Major sperm protein 19/31/40/45/50/51/53/59/61/65/81/113/142)
- msp-76 (Major sperm protein 10/36/56/76)
- msp-77 (Major sperm protein 77/79)
- msp-78 (Major sperm protein 78)
- msp-79 (Major sperm protein 77/79)
- msp-81 (Major Sperm Protein)
- nos-1 (Nanos-type domain-containing protein)
- npp-1 (Nucleoporin Nup54 alpha-helical domain-containing protein)
- npp-10 (Nuclear pore complex protein Nup98)
- oma-1 (CCCH-type zinc finger protein oma-1)
- oma-2 (CCCH-type zinc finger protein oma-2)
- pgl-1 (Guanyl-specific ribonuclease pgl-1)
- phb-1 (Mitochondrial prohibitin complex protein 1)
- phb-2 (Mitochondrial prohibitin complex protein 2)
- pptr-1 (Serine/threonine-protein phosphatase 2A regulatory subunit pptr-1)
- pptr-2 (Serine/threonine protein phosphatase 2A regulatory subunit)
- prg-1 (Piwi-like protein 1)
- ptp-2 (Tyrosine-protein phosphatase non-receptor type ptp-2)
- R02F2.4 (Chitin-binding type-2 domain-containing protein)
- rab-11.1 (Ras-related protein rab-11.1)
- rab-7 (Ras-related protein Rab-7a)
- ran-1 (GTP-binding nuclear protein ran-1)
- rme-2 (EGF-like domain-containing protein)
- rnp-1 (RNA-binding protein rnp-1)
- sec-61.G (Protein transport protein Sec61 subunit gamma)
- sep-1 (Separin homolog sep-1)
- sir-2.4 (NAD-dependent protein deacetylase sir-2.4)
- spas-1 (Spastin homolog)
- spe-10 (Palmitoyltransferase spe-10)
- spe-11 (Spermatocyte protein spe-11)
- spe-12 (uncharacterized protein)
- spe-15 (Myosin VI cargo binding domain-containing protein;Myosin motor domain-containing protein)
- spe-17 (Spermatogenesis-defective protein spe-17)
- spe-19 (CX domain-containing protein)
- spe-27 (Spermatocyte protein spe-27)
- spe-29 (uncharacterized protein)
- spe-39 (Spermatogenesis-defective protein 39)
- spe-4 (Presenilin spe-4)
- spe-8 (Spermatocyte protein spe-8)
- sqv-8 (Galactosylgalactosylxylosylprotein 3-beta-glucuronosyltransferase sqv-8)
- swm-1 (Serine protease inhibitor swm-1)
- tag-250 (Putative protein tag-250)
- tag-344 (Protein kinase domain-containing protein)
- try-5 (Trypsin-like protease try-5)
- tut-1 (Cytoplasmic tRNA 2-thiolation protein 1)
- uba-1 (E1 ubiquitin-activating enzyme)
- ule-1 (Chitin-binding type-2 domain-containing protein)
- uri-1 (Unconventional prefoldin RPB5 interactor)
- vab-1 (Ephrin receptor 1)
- wee-1.3 (Membrane-associated tyrosine- and threonine-specific cdc2-inhibitory kinase wee-1.3)
- Y38H8A.4 (Protein kinase domain-containing protein)
- Y59E9AR.1 (Major sperm protein)
- Y59E9AR.7 (Major sperm protein)
- Y59H11AM.1 (Major sperm protein)
